Organism: Homo sapiens
Source: Harmonizome dataset GO Biological Process Annotations 2015
Set type: biological process

Genes (8):
IL15, CFLAR, MYOG, MSTN, RPS6KB1, TBCE, GSN, TRIM63

Gene list: muscle atrophy
A process, occurring in the muscle, that is characterized by a decrease in protein content, fiber diameter, force production and fatigue resistance in response to different conditions such as starvation, aging and disuse. (Gene Ontology, GO_0014889)
Link: http://amigo.geneontology.org/amigo/term/GO:0014889
